# posteromedial visual area, layer 5

Organism: Mus musculus (genes given as human orthologs)
Source: Harmonizome dataset Allen Brain Atlas Adult Mouse Brain Tissue Gene Expression Profiles
Set type: tissue
Association: gene-tissue associations by differential expression of gene across tissues
Measurement: gene expression by in situ hybridization

High expression (725):
TAB3, CABCOCO1, FGF5, TMEM217, TOGARAM1, PAMR1, KCNMB3, PRR16, C3AR1, HAUS7, GALE, GLP2R, MYBL1, ZNF569, CENPB, CCDC182, VPS13A, BHLHE40, CDH12, USP43, PROCR, NOP53, OSER1, TANC2, DMRT2,
UNC13A, PDE3B, PIM3, CAMK2A, LRRC19, BRINP3, GALNT7, CCDC90B, PHF21B, H2BC18, CUX2, PPP1R12A, VGF, MTO1, ADNP, CCN1, ABRAXAS1, ZDHHC16, RDM1, ENAM, NLRP2, CMIP, ATP12A, LRG1, KLF15,
RTBDN, TG, NUP160, TRAPPC12, FRMD6, FMO2, PSMC3IP, CYP2C18, UBE2I, TRIM54, EIF3C, KLF9, MSRB3, DENND5B, SOX18, FMR1, SF3B1, R3HDM2, HSF1, ARFIP1, TRIM47, UBTD2, PPME1, SCN1B, SIX6,
DHH, PFKM, ARC, BRINP1, HMGCR, CCDC39, IRS2, AOAH, ELP6, CA5B, NRN1, STEEP1, SERINC1, TRIM38, TMEM82, NHERF4, KRT6B, ACOT9, GPR15, ZNF606, SACK1F, SYP, FPR2, DYNC2I1, EGR2,
MITD1, DUSP6, TRIB1, BTBD8, SMIM24, VGLL4, ARL13B, PAOX, MADD, PRSS38, UPK3B, LPCAT4, EID1, CAMP, ARPC5L, ASAP1, GPAM, SUN1, OTUD6B, ZC3H18, OR1B1, TNFRSF13C, TRRAP, DNM1L, PKNOX2,
PER1, PTPN20, ATP1A1, PQBP1, LRP1, BCLAF1, GLT8D2, SPTBN4, CERCAM, SYPL2, CSTA, SMYD5, TRMT44, DTD2, RBM48, PLCL2, CBX1, HKDC1, RHBDL2, ZRANB3, SLC10A1, ZNF22, UPB1, TCAP, SUMO2,
LITAF, ARHGAP32, SEH1L, DCTN6, PIGH, RFLNB, DSG1, PBK, TTYH1, SPATA2, HAUS3, SH3BP5L, NMD3, GADD45B, ATP1B1, SLC26A9, PSD3, MAFF, PPFIBP2, TRIM32, HES5, DEPDC1, FXYD4, TGM4, IRAK1BP1,
PIK3R5, DIO2, RNF20, BAZ1A, HMGCL, LAMC2, C14orf93, ZNF426, TMEM81, HACD2, IL38, SRP68, STRN4, CORO1A, DCLK1, SH2B2, HERC4, POLR2G, SART1, NOB1, PPAT, AIFM1, ETV2, SLC6A17, SMPDL3B,
RHOBTB1, NFIX, CDH19, CXADR, AK2, IL4R, ARF1, TUSC1, PTGES3L, LOC102723903, EDN2, SYN1, PCDHA12, LRATD2, PSMB8, UPK2, IL18R1, DMTN, NPTX2, WNK4, ARPP21, ARHGAP17, RPP25, FOSB, PEX11A,
NUDT5, TRAPPC6A, PDZRN3, SOX17, STK40, WDR82, MROH9, LRIG3, DNAI2, ZNF471, TBC1D30, EGR1, NR4A1, TUBA1B, FPGT, DCLRE1A, ARFGEF3, GSC2, MED14, TRIO, SATB2, ARFIP2, KCNH5, GPR34, SLITRK1,
LGALS4, PCDHA9, ZBTB16, ATP5F1D, IQGAP3, METTL25B, POLR2E, CNKSR1, TRA2A, SLAMF6, TTBK1, CEP128, KCNN4, CHMP7, CCDC80, ADPGK, RNF212, EIF1AD, ZFAND4, CYFIP2, RAC2, DNAJC28, ZFAND3, C6orf120, FDX1,
MAPK4, KCNH3, CDIPT, DUSP3, OTX1, MTERF2, KLHDC3, SCHIP1, ADGRL1, KIF2C, STON2, TNKS2, INTS15, FADD, ZNF322, ADRB1, HEATR5A, SPECC1L, PIK3R6, OR6F1, AK1, YPEL3, LIPG, FHIP1A, APBA2,
POP7, MNT, KRTAP15-1, WBP11, LPAR5, PDLIM1, NCOA5, JPT2, GATD1, SLC39A10, SORCS1, KRT79, GBP4, KLRG2, MLIP, NRXN1, FOS, HHIPL1, PIN4, ACOT1, MECP2, WDR83, ZNF627, PAK6, PIK3R1,
PIP4K2C, C16orf90, TUFT1, RALY, FGR, ITPRID1, PAK5, PHF24, PLD3, KIAA1549L, ARL6IP5, SACK1A, OSBPL3, JCAD, PHAF1, POLR2C, PPM1H, CHRNG, ATP2B1, MEIS3, SMTNL1, KRT77, AP4S1, ADGRV1, SPATS2L,
KPNA6, OSBPL10, COQ10B, THAP7, TAF12, NGRN, DUSP14, OOSP2, POLR3G, BHLHE23, TMEM240, KCNE3, MYOCD, SLC60A1, SFXN3, NR4A3, RGMB, CNOT3, SPAG5, FAM228A, RAB3A, CFAP184, AK8, RBIS, UNC50,
ELL2, DCTN5, CACTIN, RAB6B, LRRC4C, RRM2B, ANTXR2, KIAA0825, IRF2, AKR1C3, PNMT, COX20, PGGT1B, HCFC2, NSMCE2, LARP6, HUS1B, TNRC18, METTL6, MAP9, TRAM1L1, GPR87, IREB2, KDELR1, ARHGAP1,
RNASE1, BCL7A, MRPL48, FCN1, DACT2, DDX50, SH3RF3, DNAJC13, PKN1, SCAMP5, CCDC159, EGR3, GALR3, SULT2B1, ACVR1B, CDK19, EXD2, PTPN2, CWF19L2, TIMMDC1, PPP2R5E, TDRD9, KCNIP3, CFAP410, MRGPRX1,
FMN2, HP1BP3, CCDC12, PPIL4, GATAD2A, TCAF1, SLC39A8, DHX16, CYB561, GEMIN6, POLG, MYLIP, ZNF334, PSMB3, PGAM5, CSRNP3, IL17D, PRAG1, NECTIN3, UBL4A, PCMTD2, CDS1, PACSIN1, CFLAR, FAM180A,
RIMBP2, TICAM2, MYL1, DLL4, SAA2-SAA4, CRYBB1, TRAPPC3, RFX4, IER5, ZBTB45, COXFA4L3, H2AC4, ST3GAL5, ZSCAN5B, FHIP1B, VIPR1, TBP, MAPK10, NOC4L, RBFA, ABCG8, THOC1, KLHL28, FBXL9P, TRIM29,
MTA2, ARIH2, MDH1, DNAJB5, KCNT2, GP6, TBR1, NPNT, C3orf70, TTPAL, NR1I2, LTB, MYO1F, STARD8, CWC25, ARNT2, VSIG4, ADNP2, POLE, VIL1, RBM22, DPP10, COCH, VPS37D, DIAPH3,
TRPA1, PLP2, POLR2H, RILPL2, EGLN1, LTK, SCEL, CARD11, YBX3, AMOTL2, TMEM178A, CNOT11, RNF126, POU3F2, PRM3, XRCC1, KLHL30, NET1, MAP3K9, CDC25B, RANBP3, KCNB1, RHBDL3, MYL4, FAM131A,
RIPOR3, ATPAF2, RLN3, TMEM44, NEIL3, ISM1, SPPL3, CGGBP1, PITX3, FGG, HNRNPLL, PCDHGB6, R3HDM1, FGF17, TMEM119, PRSS46P, PCDHB4, CFI, PUS7L, KLHL10, PSMC3, CLEC18B, PTEN, PLCG1, OGA,
RTF1, LY6E, ICAM2, JSRP1, ATP2B2, SMARCE1, ARL4D, GRAMD1B, FKBP15, STRA8, CHRM4, ZSCAN30, PTPRE, GRIN2B, FAM171B, PPP3R1, AGXT, PAPOLG, ZKSCAN3, DEF6, IFIT2, ARCN1, TNFRSF19, TRIM44, AFAP1L1,
ETV5, TNRC6B, SF3B3, SMNDC1, MEOX1, LPAR6, CASP8, CLVS1, ROBO3, MAD2L2, FGF23, CNKSR2, CNPPD1, HPCA, MMP19, RASAL3, TACC3, PRR3, ZNF335, ZNF281, MED22, CSMD1, GDF7, PADI3, ELOVL2,
KRT35, FGA, TRIM63, ACSS1, GADD45G, IL23A, PPP2CB, EML5, UNC13B, TMEM132D, PIGN, POMGNT1, XAF1, ST6GALNAC6, MAB21L4, STK35, CDC42EP3, HOXC12, SLC33A2, DCPS, RPE65, CYP24A1, CTDSPL2, ARHGEF7, CDCA3,
CAP2, ZNF641, KIF20A, RNFT1, ING2, BAK1, SEMA3E, TNFRSF18, RAB11FIP4, ROR2, RGS12, NME8, IGFN1, TAF2, MNMIP1, HSPBAP1, USP51, KIFBP, GIPC2, ELP5, SLC9A9, ZNRF1, SMIM7, TAS2R13, ULK3,
TMEM86A, STX1A, CCDC166, SHLD2, C17orf58, TMEM167B, DHRS9, CCR5, TSGA10IP, EPHX4, POPDC2, ZNF771, ADAM17, SERTAD1, CSRP3, IQCF5, GLCCI1, BCL2L14, RBM46, KDM7A, PDSS1, ELAPOR1, UBR7, TDP1, HSD17B1,
PLD4, KCNH7, SEMA4C, PLPPR4, TLX3, GDAP1L1, UQCC4, ARL16, TGFBR1, TPPP, PLEKHO1, HOXD12, CYTIP, UBE2W, BABAM2, SEPTIN1, NMI, KLF4, TBC1D22B, MATR3, CHAC2, FYRD1, APBB1IP, MGAT3, SHARPIN,
MEF2C, HMX2, PADI4, ZNF655, TADA1, PHKA2, EPHA4, FABP6, TMEM139, SLC39A2, RORB, TRDMT1, SLC25A46, KCTD11, CDC26, AIRIM, SLC27A5, CYP4F12, SLC25A53, PLEKHA4, KLC3, UGT2A2, BHLHA9, TMEM8B, STARD3

Low expression (765):
ACCS, RHBDF2, RADIL, ARF6, GLO1, NIPAL4, BBOX1, VPS11, ADI1, CTLA4, MYOM2, GARIN5A, TCF15, GLMP, DCK, PBX1, CAPRIN1, SPAG6, GPR37, GTF3C5, VCP, GRHL2, PSAPL1, C12orf56, CXCL10,
PRELID3B, C14orf39, KRTCAP2, LDHD, ADAMTS5, VSIG8, MRPS22, MEPCE, PLEKHF2, POLR3E, FASTKD4, SLC6A19, CCDC85A, SLC25A17, SHMT1, ZNF778, CES5A, PAX2, ATP5PB, TMPO, ADCY10, PCMTD1, NGDN, NMB, GPR62,
METTL26, NOBOX, TRPC4AP, SCPEP1, NDUFAF1, GEMIN5, SHQ1, TXNDC5, IQCK, NUDT1, PRLHR, RIMKLA, MYO3B, AURKB, AIF1L, HPSE2, DYNC2H1, ZXDC, ADAMTS12, SF3A1, MIA2, AMY2B, NTF4, KDM5D, LSM10,
C20orf96, SLC5A3, RFK, RPL18A, SRBD1, SAR1B, MICU3, CAPZA1, B3GALT5, FHAD1, TMEM52, GTF2I, SPATS1, H1-8, BSG, AKAP8, ALS2, BTK, PLEKHN1, TRMT11, TAF7L, GSTM2, ZNG1A, INTS1, ERI1,
SEC24D, RTL4, CNIH1, FADS1, CNOT6, MAP3K19, PPCDC, DPH7, AMPD3, SYPL1, ARTN, MRPS5, DYRK1A, TCTA, PREPL, GABARAP, NOC3L, RPS12, GKAP1, UGT1A4, HAS1, AIMP2, PIK3R4, RCSD1, ESRP1,
PDGFRL, MROH6, LRRC27, RANBP10, INPP5F, RNF223, SARNP, NDST4, HDAC3, ENKD1, EML6, SKAP1, FBXO17, FASTKD2, RFXANK, CALR3, SSR1, SEPTIN4, USP54, KIF26B, RCBTB2, ADAM28, XKR8, RPL7L1, LEF1,
MTRF1L, DYNC1H1, KCTD9, TMEM248, PAFAH1B1, KIF13B, METTL21A, GSTO1, CRIP3, PSTPIP1, KLHL24, LOC100505767, ADCY5, FOSL1, TMEM63A, CDKN2A, LDLR, CCDC169-SOHLH2, PRKDC, DENND5A, RORC, TMC4, CPSF3, PECR, ME2,
BRD8, CABLES2, BATF2, BORA, SUPT3H, FXR1, JUN, WDR55, LSM2, ANKS4B, FBXL21P, DNAJA4, TP53RK, CNN3, KCNG2, RASGRP3, METTL18, ZNF474, MGARP, CMC2, BBS7, NFU1, MACIR, ABHD3, PIK3AP1,
SEMA3D, DCAF10, PLK3, RPL5, CD74, TBXAS1, FAM20C, PPIE, RTRAF, PCBP3, ANO4, TPPP3, HGFAC, COPS5, DRAP1, RBM5, UBE2Q2, HSD17B10, PDK4, DTD1, TTLL10, RNASEH2A, NTNG1, CLDN14, ABCG2,
AK3, ACAA2, TIMM29, RPS13, EIF3F, ZHX3, CCNE2, ATRAID, ARMC6, HNRNPA2B1, LIN9, ISCU, COLEC12, KCNK7, LAG3, PPIH, SLC45A1, GPRC5B, KPNA7, LYSMD3, MSX2, RIOK1, ZNF623, HMGA1, SARS1,
IDNK, AP4M1, HAUS8, DIS3L, LGALS8, FBXO44, LRRC43, ABCA2, SFXN2, CPA5, P4HA2, NHS, RNASE6, NUDT7, HUWE1, TMEM128, MRPL41, TPMT, ITPK1, GALNT1, SETDB2, FBXL4, FAM216B, PCGF1, ACY3,
GASK1A, EPO, MORC3, OSTC, FRMD4A, OSBPL1A, MPPE1, BCCIP, ELMO3, AAAS, BCKDHB, C11orf97, QPRT, CD5L, VPS50, IRF4, MCRIP2, FGL1, TUBB4A, DISP2, CKB, ZSCAN26, MMP9, TOP3B, SGPP1,
ATP6AP1, GTF3C6, TAS2R1, PCYT2, CNN1, TXNIP, FLT1, LRRC49, METAP1D, CIB4, SPATA13, SEMA5A, ABCC6, TPP2, LRMDA, EHD4, HDGF, TKT, ZNF219, TAS2R41, UGT2B28, CDKAL1, AP5B1, RBM34, CHGA,
NEK5, CXCL16, TBCD, RUFY4, ZNF410, PLBD1, GPRIN3, TEX261, NANOS2, PHB1, CAB39L, MPDU1, ARL2, BCS1L, G6PC1, GPRIN2, IFT52, SLC16A4, NDUFA7, VDAC3, TUFM, SMARCD3, SNAPC2, RPP21, NRF1,
HMG20B, CMTM5, WNT6, ANAPC13, MPND, SLC26A5, TGFB3, EIF2B3, NRROS, SOS1, CLK2, MRPS25, MRPL20, IDH2, NACA, ASB9, RIIAD1, TIMCC, MMS19, TMA16, BCHE, ABHD14B, TANC1, RPS6, ACHE,
GET1, IMPA2, ODAD2, AXL, GK, RPS6KA5, EPN3, DUS4L, ARHGEF12, TRMT5, CNKSR3, APBB1, RHOG, MOSPD1, CACNG5, APOM, HOXC13, POSTN, PFKFB1, TSHR, DNAJB7, SLC38A1, ZC2HC1C, LILRB3, FANCE,
DBI, NPC1, SH2D1B, ZNF23, NPBWR1, PTPMT1, YIF1A, ARHGEF10, TMEM94, TSR3, CD300LG, PPIL1, HSPA4L, RAB7A, CYP2E1, TMEM125, NMU, EMC9, EPM2AIP1, COTL1, LNPEP, MIMS1, USP18, DRC10, LIMK2,
AAR2, C5orf34, KCNJ13, EPS15L1, CHST2, TMEM25, NDUFAF7, EIF2AK1, AKR1B10, FGB, NOP9, MCM2, QDPR, FTH1, SERPINA5, SLAMF1, DNAJB4, EXD1, SNX22, CATSPERB, CAMSAP1, ARHGEF16, FAH, FAM227B, UTP18,
COX10, NANOG, ADAD2, COL11A1, CDR2L, C8orf76, MYLK, MYOF, SLC19A1, PKNOX1, VIT, ANKRD46, ELP3, NIPSNAP3A, PLCL1, C16orf54, SEZ6L2, RAB11FIP3, IL6R, SIGLEC9, PIGB, CLVS2, SRGAP2, RPL30, PHLPP1,
ATP5PF, MRPS28, VPS54, TROAP, UNC119, LTBP1, RASSF2, PID1, SH2D6, DGKA, CNOT1, WDSUB1, EPHA3, RUFY1, RPS4Y1, ENTPD3, GPR137, HYPK, SLC6A9, PLG, ARHGAP44, PARN, DGKQ, PRKCSH, CXCL12,
ERCC8, PLAAT5, SLC1A1, SFN, GINS3, VSX2, C2orf68, SLC7A5, ILKAP, GFRA1, EVI2A, FAM117A, RNF224, CCT4, LILRB4, NBAS, NTS, CD46, SPOP, ZBTB20, CCL19, VDAC1, MEIG1, STXBP3, MTTP,
MKRN1, ASF1B, CRAT, A4GALT, TFAP2E, LIM2, UCP3, ZBTB48, PPCS, LSP1, SYCE3, LYZL1, DDR1, CD99L2, ARHGAP22, CRYBG2, LSS, BPNT2, CMPK1, MYG1, OXLD1, H2BC10, UTP6, OR11H6, CLEC10A,
EGLN2, RUFY2, MRPS23, TXNDC9, INSL5, BLTP2, CASP8AP2, ANAPC2, CDH4, ECH1, TOP3A, RETREG1, VAV1, GMPS, HPS3, CDK18, ZMPSTE24, RINL, IFT70A, IPO4, PIGF, ANKRD55, NAPB, LY6G6C, MAPK1IP1L,
LRP5, PLCB3, KANK4, FKBP9, TMEM14C, GLP1R, PKP2, DNAH7, GJB1, NUCB1, GLS, FSHR, RAF1, MSI1, RPP30, CASP2, PRKCH, SCAND1, ANXA2, NRBP1, STKLD1, SCN7A, ME1, PRUNE2, DUSP11,
CS, SSC4D, SULT1C3, MICALL1, MAST4, PLEKHG3, CISD2, MTCL3, EARS2, MAD2L1, MARF1, GNG11, FAHD1, TSPAN12, P2RX6, MZT2A, GRM1, ZNF488, SERPIND1, BOP1, ASCL1, RAB30, HIF3A, GIMAP4, HOPX,
PLA2G6, GPC3, ABHD4, RAD54L, EMC6, TMLHE, SLC30A9, KAT7, ALDH1L2, MCUR1, TRIM24, MOGAT2, AURKAIP1, ATIC, CAPN1, TRAF7, HAPLN2, TMEM171, FOXI1, SPRR1A, SPCS2, MRPL50, PKIG, TMEM205, PGK1,
SMS, C4orf33, ARHGAP42, LETMD1, ARHGDIA, WSCD1, ADORA3, CLCA2, PLA2G4F, FAM162A, ELOF1, PLA2G4A, SIGLEC8, GPC4, SNORC, TAS2R42, LYPD3, ALPK3, TGDS, SALL3, CHPT1, PROSER1, HIP1, EXOSC2, DCDC1,
LGALS9B, CYP2U1, FNDC5, PDCL3, HK3, SSPOP, SERPINA3, AKR1D1, SPDL1, CEP120, SLC26A2, TNK1, CYB561D2, SLC15A4, PDZK1, ACADSB, SOSTDC1, UQCRC1, FAM53A, ABCA3, CACNB2, DNER, RRAD, POFUT2, NMUR1,
DLK1, DDAH2, CNTN2, GRB10, CAPSL, TMA7, RET, MEP1A, TRMT1L, PDE8A, KIN, TAP1, IP6K2, PANX3, ENDOD1, ADGRG1, PRDM5, USP39, ZNF780A, MED28, PNPT1, ARMC2, CASKIN2, PTK6, TLN1,
FHDC1, SLC25A5, SPATA7, SS18, ERICH1, SUMO1, ASPM, NFATC1, EPPK1, KBTBD3, SGCG, CTBP1, SLC45A2, IARS2, RPL13, TMEM38B, GCH1, LIG1, STEAP2, ZFAND5, PNPLA2, SLC33A1, VKORC1, NMRK1, GHR,
SAMHD1, TMEFF1, HOOK3, CACNA2D4, TSPAN3, TAS2R38, LRRC63, RIN2, INPP4B, UTS2R, PTDSS2, MDC1, CANX, E2F1, ECSIT
